vacuole fusion
Homo sapiens, Gene Ontology annotations

Merging of two or more vacuoles, or of vacuoles and vesicles within a cell to form a single larger vacuole.

Identifier: GO:0097576
Parent terms: is a vacuole organization; is a organelle fusion
Child terms with annotated genes: vacuole fusion, non-autophagic (2); vesicle fusion with vacuole (11)
Aspect: biological process
Evidence codes: IBA biological aspect of ancestor

Genes annotated directly (1):
- VPS39 (VPS39 subunit of HOPS complex): involved in, IBA

Further genes annotated to more specific terms (13):
- CHMP1A (charged multivesicular body protein 1A)
- CHMP1B (charged multivesicular body protein 1B)
- CHMP2A (charged multivesicular body protein 2A)
- CHMP2B (charged multivesicular body protein 2B)
- CHMP3 (charged multivesicular body protein 3)
- CHMP4A (charged multivesicular body protein 4A)
- CHMP4B (charged multivesicular body protein 4B)
- CHMP4C (charged multivesicular body protein 4C)
- CHMP5 (charged multivesicular body protein 5)
- CHMP6 (charged multivesicular body protein 6)
- CHMP7 (charged multivesicular body protein 7)
- VPS16 (VPS16 core subunit of CORVET and HOPS complexes)
- YKT6 (YKT6 vesicular SNARE protein)
